Organism: Danio rerio
Source: FishEnrichr library GO Biological Process GeneRIF Predicted zscore
Set type: genes predicted for the term from their co-expression with genes already linked to it

Genes (105):
- akap12b (A-kinase anchoring protein 12b)
- apela (apelin receptor early endogenous ligand)
- aplnrb (apelin receptor b)
- arf1 (ARF GTPase 1)
- arf5 (ADP-ribosylation factor 5)
- bmp2b (bone morphogenetic protein 2b)
- ccnd1 (cyclin D1)
- ccne1 (cyclin E1)
- cdc25b (cell division cycle 25B)
- cdh1 (cadherin 1, type 1, E-cadherin (epithelial))
- cdk2 (cyclin dependent kinase 2)
- cdkn1ca (cyclin dependent kinase inhibitor 1Ca)
- cdt1 (chromatin licensing and DNA replication factor 1)
- cenpw (centromere protein W)
- cert1a (ceramide transporter 1a)
- cfdp1 (chromatin remodeling protein CFDP1)
- chrd (chordin)
- cnot8 (CCR4-NOT transcription complex, subunit 8)
- ctcf (CCCTC-binding factor (zinc finger protein))
- ddx39ab (DExD-box helicase 39Ab)
- dharma (dharma)
- dhfr (dihydrofolate reductase)
- dpy30 (dpy-30 histone methyltransferase complex regulatory subunit)
- dvl2 (dishevelled segment polarity protein 2)
- ednraa (endothelin receptor type Aa)
- elavl1a (ELAV like RNA binding protein 1a)
- esco2 (establishment of sister chromatid cohesion N-acetyltransferase 2)
- etv4 (ETS variant transcription factor 4)
- etv5b (ETS variant transcription factor 5b)
- fbl (fibrillarin rRNA 2'-O-methyltransferase)
- fbxo5 (F-box protein 5)
- fgf3 (fibroblast growth factor 3)
- fgf8a (fibroblast growth factor 8a)
- fgfr1a (fibroblast growth factor receptor 1a)
- foxa3 (forkhead box A3)
- foxd3 (forkhead box D3)
- foxh1 (forkhead box H1)
- foxi1 (forkhead box i1)
- ftr82 (finTRIM family, member 82)
- gar1 (GAR1 ribonucleoprotein)
- gpc4 (glypican 4)
- grhl3 (grainyhead like transcription factor 3)
- gsc (goosecoid)
- has2 (hyaluronan synthase 2)
- hcfc1a (host cell factor C1a)
- hdac1 (histone deacetylase 1)
- heatr1 (HEAT repeat containing 1)
- her1 (hairy-related 1)
- her5 (hairy-related 5)
- id1 (inhibitor of DNA binding 1, HLH protein)
- irx7 (iroquois homeobox 7)
- kif7 (kinesin family member 7)
- klf17 (KLF transcription factor 17)
- lft1 (lefty1)
- lft2 (lefty2)
- mespaa (mesoderm posterior aa)
- metap2b (methionyl aminopeptidase 2b)
- msna (moesin a)
- musk (muscle, skeletal, receptor tyrosine kinase)
- mych (myelocytomatosis oncogene homolog)
- myh11a (myosin, heavy chain 11a, smooth muscle)
- myod1 (myogenic differentiation 1)
- ncaph (non-SMC condensin I complex, subunit H)
- nog1 (noggin 1)
- nolc1 (nucleolar and coiled-body phosphoprotein 1)
- nucleolin (nucleolin multifunctional protein)
- pard6gb (par-6 family cell polarity regulator gamma b)
- pcdh18b (protocadherin 18b)
- pcna (proliferating cell nuclear antigen)
- pip5k1aa (phosphatidylinositol-4-phosphate 5-kinase, type I, alpha, a)
- pou5f3 (POU domain, class 5, transcription factor 3)
- qtman (queuosine-tRNA mannosyltransferase)
- rac1a (Rac family small GTPase 1a)
- racgap1 (Rac GTPase activating protein 1)
- rad21a (RAD21 cohesin complex component a)
- rarab (retinoic acid receptor, alpha b)
- ror2 (receptor tyrosine kinase-like orphan receptor 2)
- ruvbl2 (RuvB-like AAA ATPase 2)
- ryk (receptor like tyrosine kinase)
- sae1 (SUMO1 activating enzyme subunit 1)
- sall4 (spalt-like transcription factor 4)
- selenoh (selenoprotein H)
- slc43a1a (solute carrier family 43 member 1a)
- smad5 (SMAD family member 5)
- smarca4a (SWI/SNF related BAF chromatin remodeling complex subunit ATPase 4a)
- smo (smoothened, frizzled class receptor)
- snai1a (snail family zinc finger 1a)
- snu13b (SNU13 homolog, small nuclear ribonucleoprotein b (U4/U6.U5))
- snw1 (SNW domain containing 1)
- sox11a (SRY-box transcription factor 11a)
- sox11b (SRY-box transcription factor 11b)
- sox19a (SRY-box transcription factor 19a)
- spns2 (SPNS lysolipid transporter 2, sphingosine-1-phosphate)
- srgap2 (SLIT-ROBO Rho GTPase activating protein 2)
- ssrp1a (structure specific recognition protein 1a)
- stm (starmaker)
- sulf1 (sulfatase 1)
- tbx16 (T-box transcription factor 16)
- uhrf1 (ubiquitin-like with PHD and ring finger domains 1)
- utp25 (UTP25 small subunit processor component)
- vangl2 (VANGL planar cell polarity protein 2)
- vrtn (vertebrae development associated)
- wee1 (WEE1 G2 checkpoint kinase)
- wnt11 (wingless-type MMTV integration site family, member 11)
- yap1 (Yes1 associated transcriptional regulator)

Gene list: mesoderm morphogenesis (GO:0048332)
